GO term: respiratory electron transport chain
Species: Candida albicans SC5314
Database: Gene Ontology annotations
Description: A process in which a series of electron carriers operate together to transfer electrons from donors such as NADH and FADH2 to any of several different terminal electron acceptors to generate a transmembrane electrochemical gradient.
Identifier: GO:0022904
Synonyms: electron transfer
Parent terms: is a electron transport chain; part of cellular respiration
Child terms with annotated genes: aerobic electron transport chain (44); ATP synthesis coupled electron transport (45)
Aspect: biological process
Evidence codes: IBA biological aspect of ancestor; IEA electronic annotation

Genes annotated directly (2):
- CM_00340W: acts upstream of or within, IEA
- MCI4 (Mci4p): acts upstream of or within, IEA

Genes annotated directly: involved in, IBA (4):
- SDH2 (succinate dehydrogenase iron-sulfur protein subunit)
- NAD2 (NADH dehydrogenase subunit 2)
- COX1
- CAALFM_C101010WA (uncharacterized protein)

Further genes annotated to more specific terms (44):
CAALFM_C101630WA, CAALFM_C103940WA, CAALFM_C108610CA, CAALFM_C108690WA, CAALFM_C109020WA, CAALFM_C201690WA, CAALFM_C208650WA, CAALFM_C301540WA, CAALFM_C602740WA, CAALFM_C604250WA, CAALFM_C703880CA, CAALFM_CR02620CA, CAALFM_CR10140WA, COB, COX13, COX2, COX3a, COX3b, COX4, COX5, COX6, COX8, COX9, CYC1, CYT1,
NAD1, NAD3, NAD4, NAD4L, NAD5, NAD6, NUC2, OCT1, QCR10, QCR2, QCR6, QCR7, QCR8, QCR9, RIP1, SDH1, SDH12, SDH4, YMX6
